microRNA set: Tnks1bp1
Species: Mus musculus
Database: miEAA, NPInter mature

microRNAs (11):
mmu-miR-106a-5p, mmu-miR-106b-3p, mmu-miR-17-3p, mmu-miR-20a-3p, mmu-miR-20b-3p, mmu-miR-291b-3p, mmu-miR-342-3p, mmu-miR-433-3p, mmu-miR-455-3p, mmu-miR-6383, mmu-miR-93-3p
